GCCUACU
Homo sapiens, miEAA, miRBase Seed family mature

microRNAs (2):
hsa-miR-24-2-5p, hsa-miR-24-1-5p
